Transcription factor: RXRA (retinoid X receptor alpha)
Species: Homo sapiens
Database: TransmiR v3, ChIP-seq

Level 1: binding at a predicted promoter (412):
hsa-mir-101-1, hsa-mir-10394, hsa-mir-10396a, hsa-mir-10397, hsa-mir-10399, hsa-mir-10401, hsa-mir-10523, hsa-mir-10526, hsa-mir-107, hsa-mir-10a, hsa-mir-11401, hsa-mir-1179, hsa-mir-1183, hsa-mir-1199, hsa-mir-1200, hsa-mir-12114, hsa-mir-12117, hsa-mir-12118, hsa-mir-12119, hsa-mir-12121, hsa-mir-12122, hsa-mir-12124, hsa-mir-12126, hsa-mir-12127, hsa-mir-12128,
hsa-mir-12136, hsa-mir-1225, hsa-mir-1227, hsa-mir-1228, hsa-mir-1229, hsa-mir-122b, hsa-mir-1231, hsa-mir-1243, hsa-mir-1248, hsa-mir-1255b-2, hsa-mir-1256, hsa-mir-1258, hsa-mir-125b-1, hsa-mir-1268a, hsa-mir-128-1, hsa-mir-128-2, hsa-mir-1284, hsa-mir-1289-1, hsa-mir-129-2, hsa-mir-1293, hsa-mir-1294, hsa-mir-1295b, hsa-mir-1301, hsa-mir-1302-10, hsa-mir-1302-3,
hsa-mir-1302-5, hsa-mir-1302-7, hsa-mir-1302-9, hsa-mir-130a, hsa-mir-139, hsa-mir-141, hsa-mir-146a, hsa-mir-146b, hsa-mir-1470, hsa-mir-147b, hsa-mir-149, hsa-mir-153-2, hsa-mir-1537, hsa-mir-1538, hsa-mir-15a, hsa-mir-16-1, hsa-mir-181c, hsa-mir-181d, hsa-mir-1843, hsa-mir-185, hsa-mir-1908, hsa-mir-197, hsa-mir-1976, hsa-mir-200c, hsa-mir-210,
hsa-mir-211, hsa-mir-2110, hsa-mir-219a-1, hsa-mir-22, hsa-mir-23a, hsa-mir-23b, hsa-mir-24-1, hsa-mir-24-2, hsa-mir-2467, hsa-mir-2681, hsa-mir-26a-2, hsa-mir-27a, hsa-mir-27b, hsa-mir-28, hsa-mir-29b-2, hsa-mir-29c, hsa-mir-30a, hsa-mir-3122, hsa-mir-3124, hsa-mir-3126, hsa-mir-3132, hsa-mir-3134, hsa-mir-3138, hsa-mir-3142, hsa-mir-3145,
hsa-mir-3148, hsa-mir-3150b, hsa-mir-3151, hsa-mir-3155a, hsa-mir-3158-2, hsa-mir-3159, hsa-mir-3161, hsa-mir-3179-1, hsa-mir-3179-2, hsa-mir-3179-3, hsa-mir-3179-4, hsa-mir-3180-1, hsa-mir-3180-2, hsa-mir-3180-3, hsa-mir-3180-4, hsa-mir-3180-5, hsa-mir-3190, hsa-mir-3193, hsa-mir-3196, hsa-mir-3198-1, hsa-mir-3200, hsa-mir-3202-1, hsa-mir-3202-2, hsa-mir-328, hsa-mir-335,
hsa-mir-339, hsa-mir-33b, hsa-mir-342, hsa-mir-3529, hsa-mir-3605, hsa-mir-3613, hsa-mir-3614, hsa-mir-3619, hsa-mir-3622a, hsa-mir-3648-1, hsa-mir-3648-2, hsa-mir-3649, hsa-mir-3657, hsa-mir-365b, hsa-mir-3661, hsa-mir-3664, hsa-mir-3666, hsa-mir-3671, hsa-mir-3678, hsa-mir-3680-2, hsa-mir-3681, hsa-mir-3682, hsa-mir-3688-2, hsa-mir-3714, hsa-mir-375,
hsa-mir-3908, hsa-mir-3913-1, hsa-mir-3913-2, hsa-mir-3919, hsa-mir-3921, hsa-mir-3922, hsa-mir-3923, hsa-mir-3939, hsa-mir-3972, hsa-mir-4256, hsa-mir-4257, hsa-mir-4258, hsa-mir-4260, hsa-mir-4280, hsa-mir-4287, hsa-mir-4292, hsa-mir-4298, hsa-mir-4304, hsa-mir-4308, hsa-mir-4309, hsa-mir-4310, hsa-mir-4313, hsa-mir-4317, hsa-mir-4420, hsa-mir-4424,
hsa-mir-4425, hsa-mir-4429, hsa-mir-4437, hsa-mir-4440, hsa-mir-4441, hsa-mir-4442, hsa-mir-4444-1, hsa-mir-4455, hsa-mir-4462, hsa-mir-4465, hsa-mir-4471, hsa-mir-4473, hsa-mir-4474, hsa-mir-4477a, hsa-mir-4479, hsa-mir-4480, hsa-mir-4486, hsa-mir-4488, hsa-mir-4489, hsa-mir-4492, hsa-mir-4496, hsa-mir-4497, hsa-mir-4505, hsa-mir-4513, hsa-mir-4520-2,
hsa-mir-4521, hsa-mir-4524a, hsa-mir-4526, hsa-mir-4530, hsa-mir-4634, hsa-mir-4637, hsa-mir-4638, hsa-mir-4640, hsa-mir-4648, hsa-mir-4654, hsa-mir-4658, hsa-mir-4660, hsa-mir-4663, hsa-mir-4667, hsa-mir-4668, hsa-mir-4669, hsa-mir-4672, hsa-mir-4674, hsa-mir-4678, hsa-mir-4687, hsa-mir-4690, hsa-mir-4692, hsa-mir-4696, hsa-mir-4699, hsa-mir-4703,
hsa-mir-4705, hsa-mir-4708, hsa-mir-4710, hsa-mir-4713, hsa-mir-4716, hsa-mir-4722, hsa-mir-4725, hsa-mir-4726, hsa-mir-4728, hsa-mir-4729, hsa-mir-4734, hsa-mir-4735, hsa-mir-4737, hsa-mir-4740, hsa-mir-4747, hsa-mir-4751, hsa-mir-4754, hsa-mir-4755, hsa-mir-4758, hsa-mir-4761, hsa-mir-4784, hsa-mir-4785, hsa-mir-4789, hsa-mir-4793, hsa-mir-4795,
hsa-mir-4796, hsa-mir-4802, hsa-mir-486-1, hsa-mir-489, hsa-mir-491, hsa-mir-492, hsa-mir-4999, hsa-mir-499b, hsa-mir-5002, hsa-mir-5004, hsa-mir-5087, hsa-mir-5093, hsa-mir-5100, hsa-mir-5186, hsa-mir-5187, hsa-mir-5188, hsa-mir-5190, hsa-mir-5191, hsa-mir-5194, hsa-mir-548aa-2, hsa-mir-548ar, hsa-mir-548b, hsa-mir-548e, hsa-mir-548f-3, hsa-mir-548h-2,
hsa-mir-548j, hsa-mir-548s, hsa-mir-548u, hsa-mir-548v, hsa-mir-548z, hsa-mir-549a, hsa-mir-550b-1, hsa-mir-551a, hsa-mir-554, hsa-mir-556, hsa-mir-5584, hsa-mir-5589, hsa-mir-559, hsa-mir-563, hsa-mir-564, hsa-mir-568, hsa-mir-5684, hsa-mir-5690, hsa-mir-5696, hsa-mir-5700, hsa-mir-5707, hsa-mir-574, hsa-mir-5787, hsa-mir-582, hsa-mir-587,
hsa-mir-595, hsa-mir-603, hsa-mir-606, hsa-mir-6072, hsa-mir-6073, hsa-mir-6076, hsa-mir-6077, hsa-mir-608, hsa-mir-6080, hsa-mir-6081, hsa-mir-6083, hsa-mir-6090, hsa-mir-613, hsa-mir-6134, hsa-mir-617, hsa-mir-618, hsa-mir-621, hsa-mir-624, hsa-mir-626, hsa-mir-629, hsa-mir-631, hsa-mir-634, hsa-mir-641, hsa-mir-649, hsa-mir-6504,
hsa-mir-6505, hsa-mir-6506, hsa-mir-651, hsa-mir-6510, hsa-mir-6511a-2, hsa-mir-6513, hsa-mir-6529, hsa-mir-653, hsa-mir-661, hsa-mir-663a, hsa-mir-670, hsa-mir-6715a, hsa-mir-6715b, hsa-mir-6721, hsa-mir-6724-1, hsa-mir-6724-2, hsa-mir-6724-3, hsa-mir-6727, hsa-mir-6730, hsa-mir-6737, hsa-mir-6740, hsa-mir-6744, hsa-mir-6745, hsa-mir-6752, hsa-mir-6753,
hsa-mir-6754, hsa-mir-6763, hsa-mir-6769a, hsa-mir-6770-2, hsa-mir-6772, hsa-mir-6773, hsa-mir-6775, hsa-mir-6777, hsa-mir-6778, hsa-mir-6782, hsa-mir-6784, hsa-mir-6786, hsa-mir-6787, hsa-mir-6789, hsa-mir-6796, hsa-mir-6799, hsa-mir-6810, hsa-mir-6811, hsa-mir-6813, hsa-mir-6814, hsa-mir-6815, hsa-mir-6821, hsa-mir-6826, hsa-mir-6842, hsa-mir-6843,
hsa-mir-6846, hsa-mir-6858, hsa-mir-6859-2, hsa-mir-6859-4, hsa-mir-6860, hsa-mir-6867, hsa-mir-6875, hsa-mir-6880, hsa-mir-7-1, hsa-mir-7-2, hsa-mir-7-3, hsa-mir-7157, hsa-mir-7159, hsa-mir-760, hsa-mir-770, hsa-mir-7705, hsa-mir-7844, hsa-mir-7847, hsa-mir-7854, hsa-mir-8059, hsa-mir-8067, hsa-mir-8071-1, hsa-mir-8071-2, hsa-mir-8072, hsa-mir-8075,
hsa-mir-8076, hsa-mir-8078, hsa-mir-8082, hsa-mir-8084, hsa-mir-8085, hsa-mir-8087, hsa-mir-874, hsa-mir-885, hsa-mir-9898, hsa-mir-9902-1, hsa-mir-9902-2, hsa-mir-9986

Level 2: binding at a promoter supported by high-throughput data (309):
hsa-let-7a-1 hsa-let-7a-2 hsa-let-7a-3 hsa-let-7b hsa-let-7c hsa-let-7d hsa-let-7f-1 hsa-let-7i hsa-mir-100 hsa-mir-101-2 hsa-mir-103a-1 hsa-mir-103a-2 hsa-mir-1180 hsa-mir-122 hsa-mir-1226 hsa-mir-1236 hsa-mir-1244-1 hsa-mir-1254-1 hsa-mir-125b-2 hsa-mir-1273d hsa-mir-1278 hsa-mir-1281 hsa-mir-1285-1 hsa-mir-1287 hsa-mir-1290
hsa-mir-1292 hsa-mir-1296 hsa-mir-1302-4 hsa-mir-1303 hsa-mir-1322 hsa-mir-1343 hsa-mir-138-2 hsa-mir-151a hsa-mir-1539 hsa-mir-181a-2 hsa-mir-181b-2 hsa-mir-1825 hsa-mir-186 hsa-mir-191 hsa-mir-1914 hsa-mir-192 hsa-mir-194-2 hsa-mir-21 hsa-mir-2116 hsa-mir-221 hsa-mir-222 hsa-mir-2276 hsa-mir-2277 hsa-mir-2278 hsa-mir-2909
hsa-mir-301a hsa-mir-3064 hsa-mir-30b hsa-mir-30c-1 hsa-mir-30d hsa-mir-30e hsa-mir-3115 hsa-mir-3119-2 hsa-mir-3121 hsa-mir-3128 hsa-mir-3130-2 hsa-mir-3140 hsa-mir-3146 hsa-mir-3150a hsa-mir-3153 hsa-mir-3157 hsa-mir-3160-1 hsa-mir-3163 hsa-mir-3165 hsa-mir-3173 hsa-mir-3189 hsa-mir-3192 hsa-mir-3198-2 hsa-mir-320a hsa-mir-33a
hsa-mir-340 hsa-mir-34a hsa-mir-3646 hsa-mir-3651 hsa-mir-3652 hsa-mir-3653 hsa-mir-3654 hsa-mir-3655 hsa-mir-3662 hsa-mir-3677 hsa-mir-3680-1 hsa-mir-3691 hsa-mir-3692 hsa-mir-378j hsa-mir-3909 hsa-mir-3912 hsa-mir-3916 hsa-mir-3936 hsa-mir-3942 hsa-mir-425 hsa-mir-4263 hsa-mir-4295 hsa-mir-4300 hsa-mir-4306 hsa-mir-4307
hsa-mir-4315-1 hsa-mir-4315-2 hsa-mir-4422 hsa-mir-4434 hsa-mir-4435-1 hsa-mir-4435-2 hsa-mir-4438 hsa-mir-4448 hsa-mir-4449 hsa-mir-4451 hsa-mir-4452 hsa-mir-4453 hsa-mir-4457 hsa-mir-4461 hsa-mir-4470 hsa-mir-4485 hsa-mir-4498 hsa-mir-4503 hsa-mir-4504 hsa-mir-4506 hsa-mir-4511 hsa-mir-4512 hsa-mir-4518 hsa-mir-4519 hsa-mir-4523
hsa-mir-454 hsa-mir-4633 hsa-mir-4639 hsa-mir-4642 hsa-mir-4644 hsa-mir-4646 hsa-mir-4647 hsa-mir-4651 hsa-mir-4659a hsa-mir-4673 hsa-mir-4695 hsa-mir-4706 hsa-mir-4707 hsa-mir-4720 hsa-mir-4721 hsa-mir-4723 hsa-mir-4727 hsa-mir-4730 hsa-mir-4738 hsa-mir-4744 hsa-mir-4748 hsa-mir-4750 hsa-mir-4756 hsa-mir-4763 hsa-mir-4765
hsa-mir-4771-2 hsa-mir-4774 hsa-mir-4779 hsa-mir-4781 hsa-mir-4782 hsa-mir-4786 hsa-mir-4804 hsa-mir-484 hsa-mir-499a hsa-mir-5000 hsa-mir-5001 hsa-mir-5003 hsa-mir-5006 hsa-mir-5009 hsa-mir-5047 hsa-mir-5089 hsa-mir-5091 hsa-mir-5094 hsa-mir-5189 hsa-mir-5192 hsa-mir-5193 hsa-mir-544b hsa-mir-548aw hsa-mir-548bb hsa-mir-548d-1
hsa-mir-548o-2 hsa-mir-550a-1 hsa-mir-550a-2 hsa-mir-553 hsa-mir-555 hsa-mir-558 hsa-mir-5590 hsa-mir-5591 hsa-mir-562 hsa-mir-567 hsa-mir-5687 hsa-mir-5692b hsa-mir-5697 hsa-mir-5702 hsa-mir-5706 hsa-mir-571 hsa-mir-578 hsa-mir-580 hsa-mir-583 hsa-mir-586 hsa-mir-588 hsa-mir-591 hsa-mir-593 hsa-mir-597 hsa-mir-6079
hsa-mir-609 hsa-mir-612 hsa-mir-6125 hsa-mir-614 hsa-mir-616 hsa-mir-623 hsa-mir-625 hsa-mir-627 hsa-mir-628 hsa-mir-630 hsa-mir-632 hsa-mir-635 hsa-mir-636 hsa-mir-638 hsa-mir-640 hsa-mir-647 hsa-mir-6511a-1 hsa-mir-6511b-1 hsa-mir-6511b-2 hsa-mir-6512 hsa-mir-6514 hsa-mir-6515 hsa-mir-6516 hsa-mir-664a hsa-mir-664b
hsa-mir-6717 hsa-mir-6719 hsa-mir-6728 hsa-mir-6729 hsa-mir-6733 hsa-mir-6734 hsa-mir-6735 hsa-mir-6741 hsa-mir-6747 hsa-mir-6749 hsa-mir-6750 hsa-mir-6751 hsa-mir-6755 hsa-mir-6757 hsa-mir-6758 hsa-mir-6759 hsa-mir-6762 hsa-mir-6766 hsa-mir-6770-1 hsa-mir-6770-3 hsa-mir-6776 hsa-mir-6780a hsa-mir-6780b hsa-mir-6781 hsa-mir-6791
hsa-mir-6793 hsa-mir-6797 hsa-mir-6801 hsa-mir-6802 hsa-mir-6803 hsa-mir-6804 hsa-mir-6806 hsa-mir-6807 hsa-mir-6809 hsa-mir-6812 hsa-mir-6816 hsa-mir-6817 hsa-mir-6818 hsa-mir-6823 hsa-mir-6824 hsa-mir-6825 hsa-mir-6827 hsa-mir-6831 hsa-mir-6833 hsa-mir-6840 hsa-mir-6844 hsa-mir-6847 hsa-mir-6848 hsa-mir-6851 hsa-mir-6852
hsa-mir-6853 hsa-mir-6854 hsa-mir-6856 hsa-mir-6859-3 hsa-mir-6861 hsa-mir-6862-1 hsa-mir-6862-2 hsa-mir-6864 hsa-mir-6865 hsa-mir-6866 hsa-mir-6872 hsa-mir-6877 hsa-mir-6878 hsa-mir-6883 hsa-mir-6886 hsa-mir-6889 hsa-mir-7106 hsa-mir-7109 hsa-mir-711 hsa-mir-7110 hsa-mir-7111 hsa-mir-761 hsa-mir-762 hsa-mir-7703 hsa-mir-7850
hsa-mir-7851 hsa-mir-7976 hsa-mir-8055 hsa-mir-8077 hsa-mir-877 hsa-mir-933 hsa-mir-937 hsa-mir-940 hsa-mir-99a
